Organism: Homo sapiens
Source: miEAA, miRPathDB GO Molecular function mature

microRNAs (2):
hsa-miR-5008-5p, hsa-miR-564

microRNA set: G-protein alpha-subunit binding
